Organism: Homo sapiens
Source: SMPDB, Enrichment Map gene sets

Genes (20):
- BECN1 (beclin 1)
- CG1846
- Dmel\CG5608
- Dmel\CG9391
- INPP5E (inositol polyphosphate-5-phosphatase E)
- IP3K2
- Ipk2
- IPPK (inositol-pentakisphosphate 2-kinase)
- KLHL27 (kelch like family member 27)
- MIOX (myo-inositol oxygenase)
- Mipp1
- MTOR (mechanistic target of rapamycin kinase)
- norpA
- NOS2 (nitric oxide synthase 2)
- Pi3K92E
- Pi4KIIIalpha
- PIK3R4 (phosphoinositide-3-kinase regulatory subunit 4)
- PIKFYVE (phosphoinositide kinase, FYVE-type zinc finger containing)
- PTPMT1 (protein tyrosine phosphatase mitochondrial 1)
- SACM1L (SAC1 like phosphatidylinositide phosphatase)

Pathway: Inositol Metabolism
Identifier: SMP0087396
